Organism: Pseudomonas aeruginosa PAO1
Source: Gene Ontology annotations
Aspect: molecular function
Evidence codes: IBA biological aspect of ancestor

Genes annotated directly (3):
- ureD: enables, IBA
- ureF: enables, IBA
- ureG: enables, IBA

GO term: urease activator activity
Increases the activity of urease by promoting the incorporation of nickel into the active site.
Identifier: GO:0018237
Synonyms: urease activase activity
Parent terms: is a enzyme activator activity
